Organism: Homo sapiens
Source: Gene Ontology annotations
Aspect: molecular function
Evidence codes: EXP inferred from experiment; IBA biological aspect of ancestor; IDA direct assay; IEA electronic annotation; ISS sequence or structural similarity; TAS traceable author statement

Genes annotated directly (2):
- UGGT1: enables, IDA PMID:10694380; IDA PMID:40267907; TAS; IEA; 1 more
- UGGT2: enables, EXP PMID:24415556; TAS; IEA; ISS; 1 more

GO term: UDP-glucose:glycoprotein glucosyltransferase activity
Catalysis of the addition of UDP-glucose on to asparagine-linked (N-linked) oligosaccharides of the form Man7-9GlcNAc2 on incorrectly folded glycoproteins.
Identifier: GO:0003980
Synonyms: UGGT activity
Parent terms: is a UDP-glucosyltransferase activity
